GO term: cytosolic small ribosomal subunit
Species: Pseudomonas aeruginosa PAO1
Database: Gene Ontology annotations
Description: The small subunit of a ribosome located in the cytosol.
Identifier: GO:0022627
Parent terms: is a small ribosomal subunit; part of cytosolic ribosome
Aspect: cellular component
Evidence codes: IBA biological aspect of ancestor

Genes annotated directly: part of, IBA (14):
- rpsA (30S ribosomal protein S1)
- rpsB (30S ribosomal protein S2)
- rpsC (30S ribosomal protein S3)
- rpsE (30S ribosomal protein S5)
- rpsF (30S ribosomal protein S6)
- rpsG (30S ribosomal protein S7)
- rpsH (30S ribosomal protein S8)
- rpsI (30S ribosomal protein S9)
- rpsK (30S ribosomal protein S11)
- rpsN (30S ribosomal protein S14)
- rpsO (30S ribosomal protein S15)
- rpsQ (30S ribosomal protein S17)
- rpsR (30S ribosomal protein S18)
- rpsS (30S ribosomal protein S19)
